macrophage colony-stimulating factor receptor activity (GO:0005011)
Homo sapiens, miEAA, GO Annotations indirect mature

microRNAs (4):
hsa-miR-155-5p hsa-miR-22-3p hsa-miR-34a-5p hsa-miR-375-3p
